Organism: Mus musculus
Source: miEAA, miRPathDB GO Biological process mature

microRNAs (2):
mmu-miR-27a-5p mmu-miR-142a-5p

microRNA set: regulation of cell morphogenesis
